Organism: Homo sapiens
Source: Enrichr library Rummagene signatures
Set type: gene sets mined from supplementary tables of open-access papers
Resource: https://rummagene.com/

Labelled up (727):
A4GALT, ABCB6, ABCG2, ACHE, ACP1, ACP5, ACSL6, ACTR10, ADH5, ADIPOR1, AGBL5, AHSP, AIDA, AK1, AK6, ALAS2, ALDH5A1, ALKBH7, ANK1, ANKH, ANKRD9, ANP32B, ANXA1, ANXA3, AP2S1,
APOBEC2, AQP1, ARG1, ARHGEF12, ARL4A, ARL6IP1, ASNSD1, ATOSB, ATP1B2, ATP5F1C, ATP5F1E, ATP5F1EP2, ATP5ME, ATP5MF, ATP5MG, ATP5MGL, ATP5MJ, ATP5MK, ATP5PB, ATP5PF, ATP5PO, ATP6V1D, B4GALT3, BABAM1, BAG1,
BATF, BBOF1, BCAM, BCL2A1, BCL2L1, BIRC2, BLVRB, BNIP3L, BOLA2, BOLA2B, BOLA3, BPGM, BRK1, BSG, BTF3, C4A, C4B, C4B_2, CA1, CA2, CA8, CAMP, CAPN12, CARM1, CCDC124,
CCDC157, CCDC167, CCDC18, CCDC66, CCL18, CCL3, CCL3L1, CCL3L3, CCNDBP1, CCNG1, CCT2, CD177, CD3D, CD48, CD52, CDC34, CDC42BPA, CDK8, CEBPZ, CELF3, CENPK, CENPS, CENPS-CORT, CETN2, CFAP36,
CFDP1, CHCHD2, CHCHD2P9, CHPT1, CISD2, CKLF, CLDND1, CMAS, CMBL, CNIH3, CNPPD1, COA8, COMMD6, COMMD8, COPS2, COPS3, COPS4, COX14, COX20, COX6A1, COX6B1, COX6C, COX7A2, COX7A2P2, COX7B,
COX7C, COXFA4, CR1, CR1L, CRB1, CRBN, CREG1, CRYM, CST7, CSTA, CTNNAL1, CTSE, CTXN1, CUL4A, CUTC, CYB5A, CYSTM1, DBI, DCAF10, DCAF12, DCAF13, DCTN6, DCUN1D1, DEPP1, DHX29,
DMTN, DNAJA4, DNAJC6, DPCD, DPM1, DPM2, DPY30, DSEL, DYNLL1, DYRK3, E2F2, EBAG9, ECSIT, EEF1B2, EEF1D, EEF1E1, EID1, EIF2A, EIF2AK1, EIF3E, EIF3J, ELL2, ELOB, ELOF1, EMC3,
EPB41, EPB42, ERFE, ERH, ETFA, FAH, FAM117A, FAM204A, FAM20B, FANK1, FAU, FAXDC2, FBXO7, FBXO9, FECH, FGFR1OP2, FHL2, FIS1, FKBP1B, FKBP8, FLCN, FOXO3, FOXO4, FRMD4A, FUNDC2,
FZD5, GABARAPL2, GAD1, GADD45A, GADD45GIP1, GATA1, GCLC, GDE1, GDF15, GET3, GFOD2, GFUS, GHITM, GID4, GIMAP7, GLRX3, GLRX5, GMFG, GMPR, GNA12, GNAS, GPR171, GPR183, GPX1, GPX4,
GRINA, GSKIP, GSPT1, GTF3A, GUK1, GYPA, GYPB, GYPC, GYPE, H2AC25, H2AJ, HACD1, HAGH, HAT1, HAUS1, HAX1, HBA1, HBA2, HBB, HBD, HBE1, HBQ1, HBS1L, HCFC1R1, HDGF,
HEMGN, HEPACAM2, HES6, HIGD1A, HINT1, HK1, HMBS, HMGB2, HP, HPGD, HPR, HPS1, HSP90AA1, HSP90AA4P, HSPB1, HSPE1, IAH1, IFI27, IFI27L1, IFI27L2, IFIT1, IFIT1B, IFRD2, IFT20, IFT52,
IFT57, IGBP1, IGBP1C, IGF2, IGF2BP2, ISCA1, ISCU, ITLN1, ITLN2, JAZF1, JCHAIN, JTB, KANK2, KAT2B, KCNH2, KEL, KLF1, KRCC1, KRT1, LAMTOR3, LAMTOR5, LANCL3, LARP7, LGALS3, LRRC2,
LSM1, LSM3, LYL1, LZTFL1, MACO1, MAF1, MAOA, MAP2K3, MAP4K5, MBNL3, MCEMP1, MCOLN1, MCTS1, MCUR1, MDH1, METRN, METTL5, METTL9, MFSD2B, MICALL2, MIMS2, MKRN1, MKRN4P, MOSPD1, MPC2,
MPP1, MRC2, MRPL13, MRPL14, MRPL22, MRPL27, MRPL32, MRPL40, MRPL47, MRPL51, MRPS15, MRPS18C, MRPS22, MRPS33, MSI2, MXD4, MXI1, MYG1, MYL4, MYL6, MZT2A, MZT2B, NAA38, NACA, NAP1L4,
NCOA4, NDUFA1, NDUFA13, NDUFA2, NDUFA5, NDUFA6, NDUFAF3, NDUFAF8, NDUFB2, NDUFB3, NDUFB7, NDUFB8, NDUFC1, NDUFS4, NDUFS5, NDUFV2, NEDD4L, NEK1, NENF, NFIX, NGRN, NIFK, NME1, NME4, NOP58,
NRARP, NSA2, NSMCE2, NSUN3, NTAN1, NUDT1, NUDT4, OAT, OAZ1, OAZ3, ODAD4, OLA1, OPA1, OPLAH, OPTN, OR2T12, OR2T33, OR2T8, OR2W3, ORMDL3, OSBP2, OSBPL6, OST4, PA2G4, PAQR9,
PARK7, PBX1, PCGF5, PCMT1, PCSK1N, PCTP, PDCD10, PDE2A, PEX2, PFDN4, PFDN5, PGF, PGM2L1, PHF5A, PHOSPHO1, PIK3R2, PIM1, PINK1, PIP5K1B, PITHD1, PLGRKT, PNP, POC1B, POLE4, POLL,
POLR1D, POLR2J, POLR2J2, POLR2J3, POLR2K, POP7, PPA1, PPIA, PPIG, PPM1A, PPME1, PPOX, PRDX1, PRDX2, PRDX5, PRDX6, PRPF18, PRR5, PSMA2, PSMA3, PSMA6, PSMB6, PSMC2, PSMC6, PSMD9,
PSME4, PSMF1, PTMS, PTPRF, PTRHD1, PTTG1, PTTG2, PTTG3P, PYURF, R3HDM4, RAB2B, RAB3IL1, RAB3IP, RAB6B, RAD23A, RANBP10, RBM34, RBM38, RBX1, RETN, REXO2, RFESD, RGCC, RGS10, RGS6,
RHAG, RHCE, RHD, RIDA, RILP, RIOK2, RIOK3, RIPOR3, RNF10, RNF11, RNF123, RNF14, RNF182, RNF187, ROGDI, ROMO1, RPA3, RPF1, RPIA, RPL11, RPL12, RPL17, RPL21, RPL23, RPL24,
RPL26, RPL26L1, RPL27, RPL27A, RPL30, RPL31, RPL32, RPL35A, RPL36A, RPL36AL, RPL37, RPL39, RPL5, RPL6, RPL7, RPL9, RPLP0, RPLP0P6, RPLP1, RPS10, RPS11, RPS12, RPS14, RPS15, RPS15A,
RPS17, RPS18, RPS20, RPS21, RPS23, RPS24, RPS25, RPS27, RPS27A, RPS29, RPS3A, RPS7, RPS8, RPS9, RRAGB, RSL24D1, RTRAF, RUNDC3A, RWDD1, S100A8, SACK1A, SAMSN1, SARNP, SCOC, SEC11C,
SEC14L4, SEC62, SELENBP1, SELENOH, SELENOK, SERF2, SERPINB10, SERPINI1, SESN3, SF3B6, SFRP2, SGIP1, SHISA7, SHLD1, SIAH2, SKP1, SLC14A1, SLC16A1, SLC1A2, SLC1A5, SLC22A23, SLC25A37, SLC25A39, SLC2A1, SLC2A4,
SLC43A1, SLC4A1, SLC6A19, SLC6A8, SLC6A9, SLC7A5, SLF1, SMIM10L1, SMIM24, SMIM30, SMIM5, SMOX, SNCA, SNRPD2, SNRPE, SNRPG, SNRPGP15, SNX3, SNX4, SOD1, SOX6, SPTA1, SPTB, SRP14, SRRD,
SRSF8, ST13, ST13P4, ST13P5, ST6GALNAC4, STK11, STK16, STMP1, STOML2, STRADB, STX8, SUB1, SUCLA2, SVBP, SVIP, TAL1, TANGO2, TAX1BP1, TBC1D22B, TBCA, TBCEL, TCEA1, TCP11L2, TENT5C, TERF2IP,
TESC, TFDP1, TFDP3, TFR2, TGM2, THEM5, THOC7, TIMM17B, TIMM8B, TK1, TLCD4, TM7SF2, TMA7, TMA7B, TMC5, TMCC2, TMEM126A, TMEM14B, TMEM14C, TMEM14DP, TMEM14EP, TMEM158, TMEM183A, TMEM183BP, TMEM245,
TMEM256, TMEM258, TMEM267, TMEM63B, TMEM86B, TMOD1, TMSB10, TNNT1, TNXA, TNXB, TOMM5, TOMM6, TOMM7, TPGS1, TPGS2, TPM1, TPT1, TPT1P8, TRAK2, TRAPPC5, TRAT1, TRIM10, TRIM15, TRIM58, TROAP,
TSNAXIP1, TSPAN5, TSPAN7, TSPO2, TUBG1, TXN, TXNDC17, UBA52, UBAC1, UBB, UBE2B, UBE2F, UBE2H, UBE2O, UBL5, UBL7, UBXN10, UBXN6, UCHL3, UFC1, UQCR11, UQCRB, UQCRC2, UQCRH, UQCRHL,
UQCRQ, UROD, USP12, VAT1L, VBP1, VCF1, VNN1, VSTM2L, VTI1B, WDR26, WDR45, XK, XPO7, YBX3, YIPF2, YIPF6, YOD1, YPEL4, ZC3H15, ZDHHC2, ZDHHC3, ZFAND4, ZMAT2, ZNF23, ZNF346,
ZNF653, ZNHIT1

Gene set: PMC9153011-advancesADV2021005360-suppl1.xlsx-TRI-FDR 0 05 UP N 820
Study: PMC9153011
